GRHL1 (grainyhead like transcription factor 1)
Homo sapiens, ChIP-Atlas target genes

Method: ChIP-seq peaks within 1 kb of the transcription start site, averaged over public experiments; at most 1,000 genes are listed

Genes ranked by mean peak score (815):
GRHL2, RBBP8NL, TET3, SMARCD2, OVOL2, CDC42SE1, RASEF, ALDH3B2, SLC44A2, CDS1, IQSEC1, EFS, ZMYND8, PDXDC1, WBP4, ELF1, SMAGP, MPHOSPH10, MCEE, MTRNR2L8, UPK3BL2, TFAP2C, SLC61A1, UPK3BL1, TMTC2,
COMT, ERBB3, CSK, ERP27, GRHL1, BCAS1, MAPK10, MACROD1, RABGAP1, CFAP45, CHD3, PCDH1, TJP2, PRR15L, ARRDC3, RNF225, TMPRSS13, UFSP1, EPN3, TFAP2A, NFKBIZ, MATCAP2, ANLN, MTRNR2L2, PROM2,
NKPD1, PA2G4, PRSS22, FAF1, IGSF9, LDAF1, DNAH3, CYB561, ZBTB42, ERCC1, TBX2, LRP10, CEP15, PPARD, CRYBG2, SEMA3C, BFSP1, ANKRD36, EEA1, DNMBP, HEBP2, FAM110A, ZNF692, ZNF700, DOP1B,
GRAMD1C, PIK3C2G, TMEM79, TACSTD2, ANXA9, PLA2G4B, ZNF823, TPD52L1, MIOS, HMGB2, PPFIBP2, LYRM1, AIFM1, MRPS2, PIERCE1, KRT80, ATP6V0A4, RGS3, NAALADL2, LIMA1, GTF3C2, S100A16, PAN2, ZNF44, CLIC1,
TEAD3, RHBDF1, TMEM256, ARHGAP32, MALL, EPS8, ADARB1, ANKRD36C, ITGB4, MIDEAS, BNIPL, FUT1, LAD1, MGP, TMEM254, TLE3, NR2F6, IQCK, MTAP, ZNF433, TMEM265, LIG4, ABHD13, SLC4A10, GRAMD2B,
EHF, TGM1, CATSPER3, SCOC, PRKG1, ECH1, ADGRG1, NIPSNAP1, RGPD2, RGPD1, HIPK1, FOXS1, RNF216, SCAMP4, ADAT3, SORT1, DLG3, ID1, TTK, MYL12B, HSDL1, DNAAF1, MCCC1, SLC4A7, AKAP9,
STX19, GJB3, MTSS2, URB1, ADIPOQ, STRADA, UBALD2, TRIM38, STAP2, ATP8B1, PRKCH, RASGRF1, RALBP1, ZNF655, SPATA2, SRPRB, ANKRD36B, ARFGEF2, SLC16A3, TSTD1, NDUFS6, GMFB, PDCD2, AP5B1, NECTIN4,
NFATC4, MESP1, DCAKD, PUS10, MRPL53, DEPTOR, DLGAP4, NXT1, RGL2, NHSL3, FOXA1, LOC389831, SLC39A1, CD8A, IQCE, EID2, TBK1, MSL2, COL18A1, SAMD10, KRTAP5-10, FARSB, HNRNPC, ACER1, FAM178B,
RBM47, SRC, HNRNPF, SYTL5, PGLYRP2, LTBR, PLXNB3, PALM3, FRRS1, RPSA2, KCTD11, TMEM40, SAPCD2, NT5C2, TSPAN14, ACP3, RNF224, NR4A3, TUFT1, FZD7, SEC24C, CLCN3, ATF3, AFF4, SULT2B1,
SEMA4A, PPP2R5C, NFKBIA, PRSS27, NXT2, PKP2, SRSF9, DYNLL1, PPP1R13L, PPDPF, ARHGEF19, TBCK, CCDC12, AIMP1, PFKM, KCNK1, MAP4K4, KIF5C, BCL3, ELAPOR1, CFAP276, UPK3B, ST14, RPL22L1, EIF2AK2,
MAPK6, SLC52A3, RPL12, LRSAM1, RASAL1, MINK1, PDGFB, ACIN1, MTMR1, PDE4DIP, IDH1, SYTL2, ELP3, RASA3, TMPRSS11E, NEU1, OTX1, NMRAL1, HMOX2, SNRPF, CMTR2, ASF1A, TSLIG3A, DDI2, B3GALT4,
MRPS28, TINF2, DAAM1, DRG2, PPM1A, COXFA4, AMD1, RAB11A, RAF1, LAMP2, TMEM54, RNF121, LOC100133315, HRH1, KLHL25, ZNF443, UNC50, PLPP2, NDUFS2, COA5, PIM3, SPTSSB, ZNF20, STS, LPP,
LOC114841035, FURIN, FKBP2, CST6, BNIP3L, NFE2L2, CC2D2B, VSIG10L, CEACAM19, CD46, SLC25A42, FBXO27, TUBD1, RPS6KB1, SOX2, GPRC5A, UNC13D, USP37, CNOT9, BMF, PPM1F, C4orf36, TTI1, RPRD1B, ATAT1,
NOA1, MACC1, NEBL, BATF, C9orf85, ABHD17B, ARL5B, PDE4D, GOLGA5, ZNF518A, EPB41L1, ARHGAP10, ZNF341, RNF223, HOPX, ELF3, EIF1AD, BANF1, PGM2, POGLUT3, DNAJA2, CARD9, CD274, BCL7A, LIMCH1,
SUN2, IMPDH1, OVOL1, WSB2, SLC7A2, EHD3, CAPN14, ZNF440, TMED10, XG, GRK6, PACC1, MTRNR2L9, RPS14, MINDY4B, KIFC2, ADAM15, SFTA2, NUDT8, H2AC21, TRAPPC8, PTRHD1, CENPO, TIPIN, CCDC146,
KIF26A, SUGT1, ITFG2, EIF4B, BAZ1B, TAB3, SPRTN, PATJ, EXOC8, CNOT2, PLEKHF2, ATP1B1, DUSP2, UNK, TMTC3, CEP290, ARSD, CMTM6, CBLB, BRINP3, SMIM5, CLN8, ZXDC, REEP5, VEPH1,
POLR3B, OSTF1, NMRK1, MIF, ZNF232, FMN1, THAP11, TSLIG2, GOLGA7B, B4GALT4, IRX4, EIF4G1, ARID2, RTEL1, PPP2R2C, VRK2, NOL11, EVPL, CD2BP2, INPP4B, PRRT1B, KMT5A, TMPRSS11F, BCAP31, ATOX1,
PHACTR4, MANSC1, SERP1, EIF2A, CA12, ADGRF4, JUP, SYBU, ARLN, STX17, KNTC1, MFSD6, SAMTOR, TNKS2, ZNF799, LMCD1, WWP1, RXRA, RIPOR1, ZNF780A, GINS2, C9orf152, ZNG1F, ZNG1E, ZNG1C,
CATSPERB, SLITRK6, ISYNA1, PLA2G7, HIKESHI, CCDC120, CAB39L, VPS29, SLIRP, RAD9B, ALKBH1, NSUN6, SLFN11, EVPLL, NEK1, PLCB4, TRAF3IP2, PIP4P2, H2AZ1, ITGB8, MRPL42, HSP90B1, PNKD, IL17RC, ATP8B2,
BEND5, RGS7BP, RNF13, SIGIRR, KLF8, CTDSPL2, TMPRSS4, AFG1L, EHD4, MCRS1, MBNL2, ESCO1, LSM14A, UPK2, ANAPC15, MATN2, IL1RN, UBL4A, ELF5, ZBTB12, EBPL, C2, APBB1IP, TDP2, CETN3,
ACOT13, GDF5, CEP250, PPP2R5E, BEST3, SMG8, GLOD5, IKBKE, SYDE2, GGPS1, ARID4B, WDFY2, CFAP157, HK1, NHSL1, EPHA1, RPS20, MTRNR2L10, FDXR, BID, PSMD14, EIF2S1, ATP6V1D, RTN1, WDR24,
PHGDH, LRRC23, KCTD1, EYA2, TRPC4AP, CALHM2, TXNRD2, ZNF274, LARS1, AMZ1, PERP, CUEDC1, KCNJ13, CLDN4, NME7, BLZF1, SH3TC2, RDH5, PSMD7, MTERF2, UEVLD, ACSS2, ZBTB20, NUP107, TMEM38A,
SMIM7, GAR1, CORO2B, ATP1A1, WDR7, STX6, LIN7B, MCTS1, WARS2, MPZL2, IL17RE, DST, UBE2A, KLK12, UROS, CTF1, BCCIP, ASB8, PLS1, USP54, ADGRG6, PYM1, SLC39A2, SEPTIN9, SRRM2,
RNFT1, RAP2B, ITPR1, FEZF1, ANKRD2, KATNAL2, SLC41A3, IKBKG, GPNMB, AKR1A1, RPL41, TRIM45, POLR2H, FNIP2, UFD1, PPP1R35, FGD3, FAM185A, CDC45, TUT7, SLC10A5, RALGDS, PSCA, SNRPA, SLF1,
MIGA1, LOC101928764, KIAA0825, ELOVL7, ACTMAP, NUDT5, CDC123, SLC39A9, PEX16, ERH, WDR20, NADK, HARBI1, DEFB4A, ATG13, SIAH2, RNF32, SHPRH, ERN1, XRCC5, ME1, LOC102724951, LOC102724843, LOC102724219, FBRS,
YWHAE, NBPF12, EIF2B5, RNF10, PUM2, EMC9, MORN2, DHX57, AGAP3, RWDD1, HNRNPA1L2, HNRNPL, EVA1C, ANKRD22, THAP1, PAK1IP1, C6orf52, MYG1, ATP6V0E2, ZNF254, ADD1, FCHSD1, PIGA, TTI2, MTRNR2L1,
CSPP1, CDIN1, L3MBTL2, SEMA3F, LY6E, LIN54, GADD45G, PFKFB4, NEK2, MYRIP, ZBED8, TERF2IP, KARS1, RPL34, KRIT1, ARL14EP, ANKIB1, SHMT1, POLR1G, ABCB8, ZSCAN25, VIRMA, SNAP47, SKIC2, PRPF40A,
NELFE, HMGCR, TRPM4, ITGB3BP, EFCAB7, ANKRD26, A2ML1, TAF1A, PISD, EIPR1, ZNF561, PCOTH, MRPL33, MIPEP, ZNF35, PLCD3, MOK, BLNK, ACBD4, SYNE2, ANP32E, TEX261, SBNO1, GRTP1, B3GAT3,
THG1L, MRPL27, EME1, CSTF1, AURKA, ALG14, ZBTB43, SYS1, RNF222, NACA, FBXL19, ZNF576, TRIP12, SP2, IRGQ, FBXO36, ZRANB2, TOMM7, DUS3L, C21orf91, ZDHHC20, RABEP2, IGSF11, CHST14, ZNF302,
MSANTD4, TRIP4, MAP4K5, ING4, C10orf88, ATL1, RIOX2, HADHB, HADHA, PPP1R3D, PAEP, FAM217B, GPR35, TRIM23, TRAPPC13, SHLD3, PIK3C2B, ROCK2, NUP42, ZER1, RBM8A, ABHD14B, ABHD14A-ACY1, ABHD14A, POLR2J3,
IL36RN, BCAS2, UQCC1, TREX1, TOGARAM1, SLC25A3, L2HGDH, KLHL28, DMAC2L, OCIAD1, RBBP5, DHX8, TMT1A, KRTAP10-11, KDM8, PSMD9, PEAK1, HPD, HMG20A, TMEM33, SNRPE, RPL27, POLR3GL, OTUD6B, ANKRD34A,
GORAB, WDR74, RAD21, CMSS1, CCNI, NR2C1, GPR37, EIF2B2, ZBTB6, TMEM101, CEP63, ANAPC13, ALG8, ACP6, TMEM186, PMM2, KIF20A, BRD8, TBC1D15, SKA2, PRR11, UCHL5, SEMA4B, RO60, ZBTB37,
TNPO3, NCOA3, DDX11, RBMX, RIMOC1, RNF39, SRP54, LPAR5, DSG4, DSG3, DSG2, DSG1, DSC3, DSC2, DSC1
